Organism: Homo sapiens
Source: miEAA, NPInter mature

microRNAs (2):
- hsa-miR-193b-3p
- hsa-miR-15b-5p

microRNA set: DHX37
